Bitemporal Hemianopia
Homo sapiens, DisGeNET, all sources

UMLS: C0221184
Class: Finding

Score 0.1 to 0.3 (9):
- BRAF (B-Raf proto-oncogene, serine/threonine kinase)
- CTNNB1 (catenin beta 1)
- MEN1 (menin 1)
- NF2 (NF2, moesin-ezrin-radixin like (MERLIN) tumor suppressor)
- PDGFB (platelet derived growth factor subunit B)
- SMARCB1 (SWI/SNF related BAF chromatin remodeling complex subunit B1)
- AIP (AHR interacting HSP90 co-chaperone)
- SUFU (SUFU negative regulator of hedgehog signaling)
- CDH23 (cadherin related 23)
